Relations of Homo sapiens U2AF1L4 in curated interaction databases, through Pathway Commons

U2AF1L4 interacts with DYRK1A (BioGRID) [PMID 30979931]; EFTUD2 (BioGRID) [PMID 28515276]; ELAVL1 (BioGRID) [PMID 19322201]; GFI1 (IntAct) [PMID 16819553]; GIGYF2 (BioGRID) [PMID 20696395]; HEXIM1 (BioGRID) [PMID 29845934]; MEPCE (BioGRID) [PMID 29845934]; PFN1 (BioGRID) [PMID 33596420]; PPIE (BioGRID) [PMID 27684187]; SUZ12 (BioGRID) [PMID 24457600]; U2AF1 (IntAct/BioGRID) [PMID 28514442, 33961781]; WWP1 (BioGRID) [PMID 35264565].